# fructose 1,6-bisphosphate metabolic process

Organism: Canis lupus familiaris
Source: Gene Ontology annotations
Aspect: biological process
Evidence codes: IBA biological aspect of ancestor; IEA electronic annotation

The chemical reactions and pathways involving fructose 1,6-bisphosphate, also known as FBP. The D enantiomer is a metabolic intermediate in glycolysis and gluconeogenesis.

Genes annotated directly (3):
- PFKM (phosphofructokinase, muscle): involved in, IBA; IEA
- A0A8I3PHH5: involved in, IBA
- A0A8I3S562: involved in, IBA

Genes annotated directly: involved in, IEA (5):
PFKL, FBP2, FBP1, A0A8I3PH64, PFKP

Identifier: GO:0030388
Synonyms: fructose 1,6-bisphosphate metabolism
Parent terms: is a organophosphate metabolic process; is a carbohydrate derivative metabolic process
